calcium-dependent cysteine-type endopeptidase activity
Dictyostelium discoideum, Gene Ontology annotations

Catalysis of the hydrolysis of nonterminal peptide bonds in a polypeptide chain by a mechanism using a cysteine residue at the enzyme active center, and requiring the presence of calcium.

Identifier: GO:0004198
Parent terms: is a cysteine-type endopeptidase activity
Aspect: molecular function
Evidence codes: IDA direct assay; IEA electronic annotation

Genes annotated directly (1):
- cplA (calpain-like cysteine protease): enables, IDA PMID:24719454; IEA
